Organism: Homo sapiens
Source: Enrichr library Enrichr Users Contributed Lists 2020
Set type: gene lists contributed by users
Resource: https://maayanlab.cloud/Enrichr

Genes (282):
ABCE1, ACACB, ACVR2B, ADAM10, ADAM9, ADAMTS16, AKAP7, AKAP8, AKAP9, AKR1A1, AMACR, APPL1, ARAF, ASAP1, ASNSD1, ATP1B3, B3GNT5, BUB1B, C2CD3, CA11, CAMSAP2, CAPZA1, CARM1, CASP8AP2, CCNF,
CCSAP, CCT7, CDADC1, CDC14A, CDCA5, CDH3, CEP85, CEP85L, CERK, CHCHD4, CHRNE, CIB1, CLASP2, CMIP, CNKSR2, CNOT12, CNTLN, COPS5, COQ6, CPSF6, CRBN, CSTF2T, CTR9, DAG1, DCUN1D3,
DEPDC5, EED, EIF4A2, EIF4A3, EIF5, EIF5A, EIF5AL1, EIF5B, EME1, EPG5, EPHX2, EXOC6, FAM133A, FAM133B, FAM76A, FAN1, FCF1, FCHSD1, FDX1, FIS1, FIZ1, FN3KRP, FOSB, GFOD2, GINS4,
GNS, GOLGA5, GRIK5, GRN, GRTP1, GTF3C2, GTF3C5, GUCD1, GUF1, HBB, HBD, HDAC8, HEMK2, HEPH, HLTF, HOTAIRM1, IL6ST, ING5, ISOC1, IVD, JUND, KIAA0232, KIAA0408, KMT2B, KRT10,
LCTL, LPCAT4, LSG1, MAP2K6, MAPK14, MAPRE1, MARS2, MBTPS2, MED16, MEGF9, MEN1, METTL16, MFGE8, MLH1, MLST8, MOB3B, MORC2, MPC2, MRPL12, MRPL3, MRPS16, MSANTD3, MTCP1, MTF2, MTHFD2L,
MTX1, NAA25, NBAS, NDUFV3, NELL2, NFKBIA, NHLRC3, NIPA2, NLGN3, NMU, NOL10, NOVA1, NPDC1, NPHP1, OBSL1, OGFOD3, OLA1, OTUD4, PCDH18, PDCD11, PDS5A, PFKFB3, PFKFB4, PGLS, PIGM,
PIGS, PIH1D1, PIK3R2, PMS1, POLE, POLG2, POMP, POMT1, POU2F2, PPOX, PRICKLE2, PRKDC, PRODH, PRPF40B, PRPF6, PRRG3, PSMD7, PSME2, PTRH1, PYGL, RAB39B, RAB7A, RACGAP1, RAF1, RALGAPB,
RALGDS, RBM24, RCHY1, RIMS4, RIOK1, RNASEH2A, RNF121, RNF217, RNF6, RNF7, RPL12, RPP14, RPUSD3, RRAGC, RTKN, RTN1, SAE1, SDC1, SEC24D, SETD1B, SETD4, SF3A3, SH3BP2, SH3RF1, SHANK3,
SIK3, SLC12A7, SLC18B1, SLC1A4, SLC25A14, SLC35B2, SLC39A3, SLC39A8, SMYD3, SNX13, SP100, SPOPL, SPSB1, SRD5A3, SRGAP1, SRI, SRRM2, SRSF2, SSNA1, STOM, STOML2, STXBP3, TBC1D10B, TBC1D24, TCEAL1,
THOC7, THUMPD1, TMEM18, TMEM192, TMEM200C, TMEM87A, TMUB2, TNFRSF10A, TNFRSF10B, TNFRSF10C, TNFRSF10D, TNNT1, TNS3, TRIB2, TRIM23, TRIM28, TRIM52, TRMT2B, TSHZ1, TSPAN33, TTC4, TULP3, UBAP2L, UBE4A, UBQLN4,
UBXN2B, UFL1, UGGT2, UGP2, UIMC1, USP30, USP33, UTRN, UVSSA, VIL1, VLDLR, VPS29, VPS37B, VRK3, WDR53, WDR91, WFS1, WTAP, YBX1, YPEL2, ZBTB37, ZBTB47, ZDHHC3, ZNF184, ZNF277,
ZNF319, ZNF45, ZNF507, ZNF711, ZNF746, ZNF764, ZNHIT6

Gene set: ap overexpression vs gfp control
